# chloride transport

Organism: Danio rerio
Source: ZFIN single-gene phenotypes, by affected structure or process
Aspect: biological process

The directed movement of chloride into, out of or within a cell, or between cells, by means of some agent such as a transporter or pore.

Genes whose perturbation gives this phenotype (3):
- clcn2c (chloride voltage-gated channel 2c): (process quality) AB + MO1-clcn2c ZDB-PUB-150904-13
- slc12a10.2 (solute carrier family 12 member 10, tandem duplicate 2): (decreased occurrence) WT + MO1-slc12a10.2 ZDB-PUB-090318-15
- slc2a1b (solute carrier family 2 member 1b): (disrupted) WT + MO1-slc2a1b ZDB-PUB-101209-8

Further genes annotated to more specific terms (1):
- atp6v1aa (ATPase H+ transporting V1 subunit Aa)

Identifier: GO:0006821
Parent terms: is a monoatomic anion transport; is a inorganic anion transport
Child terms with annotated genes: chloride transmembrane transport (1)
